Organism: Homo sapiens
Source: DSigDB
Evidence: ChEMBL activity

Targets (2):
- HTT (huntingtin): Potency 11220.2 nM
- TP53 (tumor protein p53): Potency 12589.3 nM

Compound: Chlormethine hydrochloride
